Organism: Homo sapiens
Source: Harmonizome dataset CCLE Cell Line Gene Mutation Profiles
Set type: cell line
Association: gene-cell line associations by mutation of gene in cell line
Measurement: gene mutation by hybrid capture sequencing

Genes (115):
RECQL4 FLNC WRN ZAP70 MAP3K1 SLK DACH1 DAPK1 CSNK1D ADAM17 FBXO43 BCL9 MAP3K14 TP53BP1 KDR TAF1L PKHD1 PRKDC IRAK3 REL TG ROS1 UBR5 ALPK2 ABCC3
MYO3B ATP13A5 FLNA CDC42BPB PIM1 NCAM1 MYH1 KDM6A FLT1 TP53 GRIN2B MYH11 BMPR2 NRK TNK1 EP300 NEK3 PTPN22 ROBO1 MAML3 UNC13C COL3A1 ERBB3 RCBTB2 LRP1B
CACNB2 RPN1 MNX1 WNK3 CTTN RBM15 KAT6B TAOK3 MARK2 ROCK2 CD40 THRAP3 FBN1 AXL MAP2K6 DSTYK VEGFC SCRIB TTN TRIM33 ARID1A ADAM28 GRIA3 WT1 HCK
PCDH15 RAF1 PIKFYVE AKAP9 PHIP ROR2 ETV1 ULK2 ESR2 ARFGEF1 TOP2B MARK1 AFDN RPS6KC1 VAV1 TRPS1 SSU72 RPL22 NOTCH1 BRDT RBL2 SEMA3B MAP3K19 CYP1A2 ADGRG4
CAMK4 TOP2A FBXW7 AURKA DAB1 PPP3CB CHD1 RNASEL INSR TBX18 NR1H2 CCNE1 CEP43 EPHA6 MYBL2

Gene list: NCIH1436
disease: carcinoma; classic small cell lung cancer (lung primary) (Cell Line Ontology, CLO_0007996)
